Ldb1 (LIM domain binding 1)
Mus musculus, RegNetwork

Targets (29):
Alx4, Pitx2, Lhx3, Isl2, Lhx4, Tal1, Lhx9, Ssbp3, Csdc2, Tgif2lx1, Gata1, Ssbp4, Lmo2, Ssbp2, Tardbp, Pygo1, Lmo1, Ywhaz, Zfp446, Lmx1b, Lmo3, Hoxd1, Lmo4, Isl1, Zfp593,
Lmx1a, Lhx5, Lhx2, Lhx1
